microRNA set: mmu00920 Sulfur metabolism
Species: Mus musculus
Database: miEAA, miRWalk Pathways mature

microRNAs (4):
mmu-miR-19b-3p mmu-miR-301b-3p mmu-miR-24-3p mmu-miR-9-5p
